GO term: cell cycle switching, mitotic to meiotic cell cycle
Species: Gallus gallus
Database: Gene Ontology annotations
Description: The process in which a cell switches cell cycle mode from mitotic to meiotic division.
Identifier: GO:0051728
Synonyms: conversion to meiotic cell cycle; entry into meiotic cell cycle; initiation of meiotic cell cycle
Parent terms: is a negative regulation of mitotic cell cycle; is a positive regulation of meiotic cell cycle; is a cell cycle switching
Child terms with annotated genes: germline cell cycle switching, mitotic to meiotic cell cycle (2)
Aspect: biological process
Evidence codes: IEA electronic annotation

Genes annotated directly (1):
- RBM46 (RNA binding motif protein 46): involved in, IEA

Further genes annotated to more specific terms (2):
- MEIOC (meiosis specific with coiled-coil domain)
- YTHDC2 (YTH domain containing 2)
